ichthyosis follicularis-alopecia-photophobia syndrome 1
Rattus norvegicus, Rat Genome Database disease ontology annotations

A syndrome characterized by ichthyosis follicularis, atrichia, and photophobia that has material basis in hemizygous or homozygous mutation in the MBTPS2 gene on chromosome Xp22.12.

Identifier: DOID:0111821
Synonyms: ichthyosis follicularis, atrichia, and photophobia with or without brain anomalies, retardation, ectodermal dysplasia, skeletal malformations, Hirschsprung disease, ear/eye anomalies, cleft palate/cryptorchidism, and kidney dysplasia/hypoplasia; ichthyosis follicularis-atrichia-photophobia syndrome 1; IFAP1; IFAP syndrome 1; IFAP syndrome-1 with or without Bresheck syndrome; IFAP syndrome with or without Bresheck syndrome
Parent terms: is a X-linked recessive disease; is a IFAP Syndrome
Evidence codes: ISO sequence orthology

Genes annotated directly (2):
- Gjb2 (gap junction protein, beta 2): ISO from ClinVar PMID:25741868
- Mbtps2 (membrane-bound transcription factor peptidase, site 2): ISO from CTD; ISO from OMIM; ISO from ClinVar PMID:25741868
